Organism: Homo sapiens
Source: Enrichr library lncHUB lncRNA Co-Expression
Set type: genes whose expression correlates most with the named gene across public RNA-seq samples
Resource: https://amp.pharm.mssm.edu/lnchub/

Genes (100):
AARS2, ABCF1, ABL2, ACVR2B, ADSL, ALX1, ANKLE1, ANKRD62, ANXA5, BAG6, BCAS3, BOP1, C5orf47, CHCHD6, CUL1, DAGLA, DSTYK, EXOSC5, FMN1, FOXD3, FOXR2, GATAD2A, GPATCH4, GPR19, GYPE,
HMGA2, HPS4, HRK, INSC, INTS13, IPO4, IPO9, KCTD15, KHSRP, KLHL29, LZTS1, MAGEB1, MAGEB2, MAGEC1, MIEF1, MITF, MMP17, MOSPD1, MSH4, MYC, NANP, NOP14, NOP56, NSG1, OR4C6,
OR5D3, PAX3, PDCD11, PES1, PHACTR1, PIGF, PINX1, PLCXD1, POLR1B, POLR3D, POLR3G, POP1, PRAME, PRDM13, PRDM7, RBBP5, RGS20, RHOQ, S1PR2, SDCBP, SLC35B4, SLC6A15, SLC6A17, SOX10, SPATA31A3,
SPATA31A5, SPATA31A6, SPATA31A7, STK10, TAF4B, TBC1D7, TFB2M, TGS1, THOC5, TIMM50, TMCC2, TMEM81, TTLL4, TYW2, UBA2, USP26, VARS1, WDCP, WDR3, WDR46, XPO5, ZNF284, ZNF526, ZNF696, ZNF850

Gene set: LINC02787
